# TAL2 human tf ARCHS4 coexpression

Organism: Homo sapiens
Source: Enrichr library ARCHS4 TFs Coexp
Set type: genes whose expression correlates most with the named gene across public RNA-seq samples
Resource: http://amp.pharm.mssm.edu/archs4

Genes (299):
ABCC6P2 ABCD2 AC002400.1 AC004076.9 AC005154.8 AC006042.8 AC006116.20 AC013267.1 AC016292.3 AC019070.1 ACSM4 ACSS3 ADAM20 ADAMTS5 ADD2 ALOX12P2 ANGPTL5 ANKRD46 AP002884.2 ASCC1 ATAD2B ATP5F1CP1 ATRX BBS10 BBS7
BCAP29 BDP1 BEND3 BLID BOD1L1 BRK1 C1orf35 C2orf80 C8orf89 CAMK1G CAP2 CCDC107 CCDC148 CCDC90B CCKBR CDH2 CEP290 CEP57L1 CEP95 CER1 CH17-164J11.1 CINP CLHC1 CNPY1 CNTNAP3P5
COX16 CPLANE1 CRHBP CTD-2006C1.10 CTD-2134P3.2 CUL5 CWC22 CXADR CYP2G1P CYP39A1 DAB1 DCAF8L2 DCTN4 DDX53 DDX55P1 DIO2 DMAC2L DNAJC19P5 DNAJC28 DPM2 DTD1 EDA EFCAB7 EFNA5 EIF3LP2
ELOVL6 ENAH EPHA7 EPHB1 ETV5 EVI5 FAM13C FAM184A FAM218A FAM86MP FBXO11 FDPS FDXACB1 FGD6 FSAF1 GEN1 GRM3 GSTA4 HAS2 HECTD2 HMGN2P15 HNRNPA1P29 HNRNPLL HSP90AB4P HSPA8P15
HSPD1P5 IGDCC3 IGDCC4 IGF2BP2 IPO5P1 ITFG1 KDM6A KLF8 KRT18P24 LCOR LDHAP4 LEFTY2 LHFPL3 LINC03124 LRRN4 MARCHF6 MEIOB MIER3 MIR1915HG MORF4L1 MPPED2 MSANTD3-TMEFF1 MSH4 MT1XP1 MTCL3
MTCO1P18 MTND4P9 N4BP2L2 NAALAD2 NDUFAF4 NDUFS3 NEMF NHSL1 NLGN4Y NMBR NOL8 NPSR1 NSD3 NUDT9 NUTF2 OCM OLA1 OLA1P1 OSTCP8 PCDHGA9 PIGHP1 PIK3C2A PITX2 PKIA POLR3H
PON2 PRDM5 PRDX3P1 PRSS12 PTBP2 PTPRZ1 PURG RALGAPA1P1 RAP2B RARB RCHY1 RCN2 RFPL3S RGS7BP RIMKLB RNPC3 RP1-228P16.7 RP1-303A1.1 RP11-1072C15.1 RP11-123C21.2 RP11-129B9.2 RP11-133N21.7 RP11-153M3.1 RP11-168A11.4 RP11-176H8.1
RP11-1G11.2 RP11-211A18.2 RP11-215A19.2 RP11-21M7.2 RP11-231E6.3 RP11-259P15.4 RP11-2I17.1 RP11-325P15.1 RP11-350E12.5 RP11-351O1.4 RP11-390M11.1 RP11-460G11.2 RP11-460N20.7 RP11-493E3.1 RP11-536P16.5 RP11-631M6.2 RP11-646I6.3 RP11-694I15.7 RP11-69L16.3 RP11-718B12.5 RP11-758I14.3 RP11-761B3.1 RP11-76E16.2 RP11-805L22.2 RP11-851M3.1
RP4-591B8.2 RP5-1173I20.1 RPL30P2 RPL35P6 RPL7P18 RPS3AP47 RPSAP66 RRN3 RUFY2 RWDD2A RWDD3 S1PR3 SAP18 SATB2 SDHDP6 SEC14L1P1 SENP5 SENP7 SERINC5 SETD2 SEZ6L SFTA3 SGPL1 SIGLEC8 SKA2
SKIDA1 SLC35G2 SLC44A5 SLC5A9 SOX4 SOX7 SPATA7 SPIN3 SRGAP3 SRSF6 SSXP10 ST20 STC1 STMN1 STX8P1 STXBP6 SUCLG2P4 SUZ12P1 SYNC TAS2R64P TBCK TCF23 TERF1P3 THAP8 TIAM2
TMEM266 TMEM38B TMSB15A TOPBP1 TRIM45 TRMT11 TRMT9B TRPC1 TRPV1 TTC14 TUBB4BP2 TVP23A TVP23CP1 TVP23CP2 UBA3 UGGT2 UGT2A1 UTP23 VPS8 VRK2 VTI1BP2 WWOX YPEL1 YWHAZ ZACN
ZBED8L ZC3H12B ZNF148 ZNF214 ZNF254 ZNF271P ZNF280B ZNF286B ZNF300 ZNF404 ZNF529 ZNF540 ZNF555 ZNF559 ZNF559-ZNF177 ZNF587 ZNF596 ZNF610 ZNF625 ZNF700 ZNF714 ZNF738 ZNF740 ZNF823
